# 4-alpha-hydroxytetrahydrobiopterin dehydratase activity

Organism: Candida dubliniensis CD36
Source: Gene Ontology annotations
Aspect: molecular function
Evidence codes: IEA electronic annotation

Catalysis of the reaction: (6R)-6-(L-erythro-1,2-dihydroxypropyl)-5,6,7,8-tetrahydro-4a-hydroxypterin = (6R)-6-(L-erythro-1,2-dihydroxypropyl)-7,8-dihydro-6H-pterin + H2O.

Genes annotated directly (1):
- PHHB (4a-hydroxytetrahydrobiopterin dehydratase): enables, IEA

Identifier: GO:0008124
Synonyms: 4a-hydroxytetrahydrobiopterin dehydratase activity; pterin-4-alpha-carbinolamine dehydratase activity; pterin-4a-carbinolamine dehydratase activity
Parent terms: is a hydro-lyase activity
